# ZNF20 (zinc finger protein 20)

Organism: Homo sapiens
Source: ChEA3 tissue library, ovary
Content: genes co-expressed with the factor in samples of this tissue

Co-expressed genes (300):
ATCAY, IL27, GAD1, RP11-164H5.1, SMARCE1P3, KRT18P27, RPL21P135, RP11-379B18.1, RPS3AP14, CDH10, AC003045.1, PJVK, UBE2V1P9, IGHVII-53-1, CTD-2501B8.5, RP11-521C20.1, RP11-443I9.1, RP11-22C8.1, RBM22P7, RBM22P6, RP11-1100L3.4, AC024082.3, ELOCP3, MTCYBP24, RP11-266I3.8,
MTATP6P17, PLA2G12AP2, ATP5MGP2, DRAXINP1, RP11-97F8.1, MTND1P3, RPL34P27, RPL19P1, RP11-747H12.3, OSBPL9P4, SLC2A7, AICDA, GHC-1077H7.2, OR52A1, RPL7P25, SRSF10P1, RP11-478C6.1, RPL7L1P12, LLPAC-136A2.1, RP1-315G1.1, CTD-2290C23.1, CRYBA4, SLN, SULT1C5P, OR2AG2,
RP11-115P21.1, FUT1, OR2S2, RP11-701P16.3, RBMS2P1, ADH7, RP11-768G7.1, MKRN9P, RP11-388G3.1, MTND4P21, MYF5, OR8B9P, RP11-159H20.3, USP12PY, RPL7L1P11, AC006987.6, OSTCP2, TYR, SPACA7, FAM181B, CCT7P1, MTND2P5, CCR6, RP11-819M15.1, PSG10P,
RP11-14I17.1, CTC-458A3.1, C20orf173, RP11-1021N1.1, OLA1P2, SERBP1P5, AC007279.2, TBC1D28, CTD-3092A11.3, INSL6, FKBP4P6, IP6K2, SULT1E1, RASGRP3, CIR1P1, DMRTC1, RPL7AP60, RP1-309K20.6, CADM1, NF1P4, RP13-75G22.1, RP13-88F20.1, RP11-632K21.3, UBE2F-SCLY, AGGF1P8,
RPS7P11, NT5DC4, PSMD10P2, RP11-690C23.5, SERPINA2, TRIM73, RP1-131F15.2, RPSAP33, PKD2L2, MYL7, ENKUR, VDAC1P8, CCDC102B, MDS2, RP11-472B18.1, SLC7A15P, DDX6P2, STOML1, CAMKV, RP11-820K3.3, SRSF12, S100PBP, TRPV6, SPMIP5, MTND5P1,
CTC-559E9.6, LGSN, AC008132.13, SMAD1, RP1-40G4P.1, SIRAL2, DPY19L2P4, AF186192.5, OR1J2, MYO3B, RP11-362F19.2, RBBP8P1, DMRTC1B, CCL15, SLC32A1, AC002310.17, CHST8, RP11-471G13.5, OLAH, RADIL, DOC2GP, PQBP1, LINC02898, NDUFB5P1, CTC-559E9.12,
CLEC1A, RP11-182N22.7, KCNK12, CDK5R2, SPATA6L, OR2B6, RP11-570L14.1, ZNF536, ZNF233, GPR4, EFCAB12, NPHS1, ZCWPW2, FTH1P4, ENPP7P2, NLRP2B, TUBB8P9, ZNF781, TEKT3, SVOP, LHX3, RPL34P1, HNRNPA1P6, AC063976.7, C12orf42,
RP11-403D15.1, AC006026.1, OR4A21P, RP11-613H2.2, RP11-651P23.4, SIX2, CCNB3P1, ZC3H12B, AURKC, ABHD18, HSD3BP4, DIRAS2, DMP1, RP11-567M21.3, RP11-480I12.9, USHBP1, IDNK, OR2G3, SPEF1, RP11-462B18.1, RP11-449L13.2, MAGEB18, ARRDC5, RP1-296G17.3, GTF2IP7,
OR51R1P, PLCXD3, KHDC1L, PNLIP, PES1P2, RP4-801G22.3, STK31, FOXP2, PLK4, GML, U51561.1, RP11-128A6.3, RPLP0P2, GMFG, VDAC2P4, C1orf226, KLLN, DIPK2B, ETFBKMT, RP11-551L14.8, LSG1, TMEM163, AC110299.5, CCNB3, ZNF215,
KRTAP9-6, KCTD19, GNRHR, OPALIN, PRMT8, CCNHP1, PSMD8P1, AL353662.1, AC005176.2, ABCB10P3, DYDC1, TSEN2, RIPPLY3, GUSBP8, LGI1, RP11-791G16.2, ZNF559, CTD-2554C21.2, ZNF416, MYO5BP1, KRT8P39, C15orf61, TVP23C, FAM9B, ELOCP33,
ARL11, CEP126, PRSS42P, CCDC142, LRRC57, FTHL17, ARIH2P1, RP11-381E24.1, SEPTIN10P1, RP11-694I15.7, ZBTB4, DNAJC16, HVCN1, AC008810.1, AL135745.1, PRAMEF34P, USP17L7, RP11-424C20.2, RBMX2, ZNF404, WDR87, ABCC13, HMGB1P8, MKRN4P, PRSS40A,
RP11-809N15.3, TMC2, AC068135.1, ZC3H12D, RP11-510I6.2, CTB-23I7.3, TBXA2R, ASMT, SBF1P1, TIPE3, STARD8, E2F3P2, TMEM132D, MTF1, ZNF273, CCR4, NBR2, LRRC37A5P, HSP90AB2P, OLFM5P, ABHD1, RPL12P15, PRAMEF14, ZNF554, AC019109.1
